# dauer entry (GO:0043053)

Organism: Caenorhabditis elegans
Source: WormEnrichr library GO Biological Process AutoRIF Predicted zscore
Set type: genes predicted for the term from their co-expression with genes already linked to it

Genes (200):
jnk-1 pde-4 qui-1 mpz-1 ncs-2 kcc-2 K02A6.3 hda-4 lim-9 sad-1 pde-6 cha-1 F28C1.3 unc-104 F54E4.3 atgp-1 saeg-1 unc-49 jip-1 plx-2 ilcr-1 ida-1 hif-1 dop-5 ist-1
trk-1 unc-9 unc-43 ncx-2 dmsr-8 T28D6.4 nhr-88 unc-18 nep-11 F10E7.9 bug-1 Y9C2UA.1 syd-1 exp-2 acy-3 kin-29 egl-10 nep-26 nhr-1 klp-4 T28D6.5 tom-1 tpa-1 unc-64 cdka-1
W05F2.7 lev-10 lgc-39 dyn-1 dep-1 slo-2 T23F2.2 T13H5.1 unc-10 F46G10.2 ckr-2 ptl-1 unc-58 tmc-1 che-12 kin-2 clip-1 ncx-4 daf-5 inx-1 jph-1 gar-2 mec-1 syg-1 rgs-6
F21D12.3 pghm-1 frm-3 unc-53 aat-5 mgl-2 dgk-1 lgc-50 F54G2.1 snt-4 egl-15 lin-59 madd-4 glb-24 DH11.5 acy-1 arcp-1 unc-1 lin-14 camt-1 unc-13 cfi-1 pde-1 VM106R.1 tax-6
pdfr-1 clh-2 dyc-1 ace-2 unc-14 K05F1.6 ceh-18 gpa-7 dgk-5 gfrl-1 ZC581.9 egl-19 cpna-5 kin-1 Y64G10A.7 rpy-1 K09F5.6 gbb-2 T12A7.2 sma-9 rhgf-1 nlp-14 mfsd-6 unc-80 pef-1
F32B5.7 pitp-1 Y73F8A.5 spv-1 ccb-1 slo-1 unc-41 pde-3 kvs-3 mrp-1 egl-8 ZC190.4 seb-3 nrx-1 unc-73 unc-77 C34F6.10 unc-82 F28E10.1 rbf-1 H11E01.3 gbb-1 sem-4 unc-7 C26D10.6
gpcp-1 dnbp-1 mef-2 dgk-3 mig-39 unc-79 hlh-30 xbx-5 dmsr-1 nssp-70 frm-8 nca-2 lec-3 unc-36 dop-2 kcnl-1 B0198.3 ptp-1 bam-2 unc-2 dlk-1 exc-7 plc-1 nep-21 zfh-2
olrn-1 apa-2 ptp-3 fmil-1 marc-5 aex-3 abts-3 rig-3 sipa-1 nlg-1 egl-2 nhr-40 shl-1 exc-5 unc-103 let-756 soc-2 H10E21.5 ZK265.7 cest-19 shn-1 tag-180 nhr-45 egl-44 lin-2
